Organism: Homo sapiens
Source: Probes & Drugs

Targets (5):
- TGR: biochemical pActivity 4.4
- MEN1 (menin 1): biochemical pActivity 4.85
- GFER (growth factor, augmenter of liver regeneration): biochemical pActivity 6.05
- GAA (alpha glucosidase): biochemical pActivity 4.6
- KMT2A (lysine methyltransferase 2A): biochemical pActivity 4.85

Compound: PD229489
